Organism: Homo sapiens
Source: miEAA, GO Annotations indirect mature

microRNAs (54):
- hsa-let-7a-5p
- hsa-miR-1323
- hsa-miR-1468-3p
- hsa-miR-16-5p
- hsa-miR-181c-3p
- hsa-miR-19a-3p
- hsa-miR-19b-3p
- hsa-miR-20a-3p
- hsa-miR-20a-5p
- hsa-miR-2113
- hsa-miR-2115-3p
- hsa-miR-2116-5p
- hsa-miR-217-5p
- hsa-miR-22-5p
- hsa-miR-25-5p
- hsa-miR-335-5p
- hsa-miR-377-5p
- hsa-miR-383-5p
- hsa-miR-423-3p
- hsa-miR-4273
- hsa-miR-4324
- hsa-miR-4495
- hsa-miR-455-3p
- hsa-miR-4677-5p
- hsa-miR-4772-5p
- hsa-miR-548a-3p
- hsa-miR-548aj-5p
- hsa-miR-548ar-3p
- hsa-miR-548av-3p
- hsa-miR-548aw
- hsa-miR-548az-3p
- hsa-miR-548c-3p
- hsa-miR-548e-3p
- hsa-miR-548f-3p
- hsa-miR-548f-5p
- hsa-miR-548g-5p
- hsa-miR-548j-3p
- hsa-miR-548o-3p
- hsa-miR-548x-5p
- hsa-miR-5582-3p
- hsa-miR-6086
- hsa-miR-6499-3p
- hsa-miR-6516-5p
- hsa-miR-658
- hsa-miR-6739-3p
- hsa-miR-6761-5p
- hsa-miR-6782-5p
- hsa-miR-6807-3p
- hsa-miR-6807-5p
- hsa-miR-6881-5p
- hsa-miR-7156-5p
- hsa-miR-744-5p
- hsa-miR-93-3p
- hsa-miR-96-5p

microRNA set: AMP biosynthetic process (GO:0006167)
